Set: PMC7048395-elife-53375-supp9.xlsx-201901 ListC3 4 DnZ2 withRPKM-Table S9- Genes Down-Regulated Upon H2A Z 2 Depletion In U2OS Cells
Species: Homo sapiens
Database: Enrichr library Rummagene signatures
Study: PMC7048395
Set type: gene sets mined from supplementary tables of open-access papers
Resource: https://rummagene.com/

Labelled down (245):
ABCG1, ACOX1, ACP6, ACTR1B, ADAMTS14, ADAMTS16, ADAMTSL1, AFMID, ANGEL1, ARPC1A, ASAP3, ATP5ME, ATP6V1A, ATP8A1, ATP9A, ATXN7L3B, BBS9, BCAT1, BICD2, BIRC5, C3, CA13, CA9, CADPS2, CBX2,
CCBE1, CCDC28A, CCDC86, CD163, CDS2, CELF1, CHIC1, CLDN4, CNTNAP4, COPS7A, CPNE7, CPT1C, CREB3, CSF1R, CSF2, CSTB, CTDSP2, DCAF12L1, DCAF12L2, DCTD, DCUN1D5, DDHD2, DDX47, DESI1, DFFA,
DMKN, DOK5, DOP1B, DPAGT1, DPH2, DUSP10, DUSP2, DYNC2H1, EIF2B4, EIF3K, ELL2, EPHB6, ETS1, EVI2A, FABP5, FABP5P3, FAM220A, FAM220BP, FAM81A, FANCE, FASTKD5, FBL, FNBP1, FOSB, FOXO3,
FTSJ3, FXN, FYTTD1, GALNT10, GID8, GMDS, GPATCH4, GPD2, GSKIP, H2AZ2, HABP4, HEPHL1, HEY1, HMGA1, HPS6, ICA1, IGFBP6, ILRUN, IMP4, INTS15, IPPK, IREB2, IRF2BPL, IRGQ, KDM1B,
KDM7A, KLF12, KLHL7, LGALS3, LIPA, LONRF1, LRRC41, MAK16, MALT1, MAZ, MCOLN2, MED29, MEGF10, METTL22, MFNG, MINDY1, MKRN1, MKRN4P, MLKL, MMP9, MPI, MPLKIP, MRAS, MRPS10, MRPS25,
MT1X, MT2A, MYH15, MYLIP, NAA50, NCOA7, NDRG4, NDUFB9, NGRN, NKX3-1, NOL6, NOP9, NSMCE1, NUDCD3, OAS3, OPHN1, OSTF1, P3H2, PAK1IP1, PARP12, PARVB, PAX8, PDCD7, PDIA6, PGAP4,
PGM5, PHB2, PLCXD3, PNRC1, POLDIP2, PPIF, PPM1H, PPM1L, PPT2, PRKAR2A, PSD3, PTGS2, PUS10, RAB13, RETREG2, RFTN1, RGS2, RIPOR2, RIT1, RMND5B, RND3, RNF114, RNF149, RNF207, RPL13,
RPL22L1, RPP25L, RPRD1B, RUBCN, S100A6, SCEL, SDHC, SH3BP5, SIRT3, SLC17A5, SLC25A3, SLC25A32, SLC35E2A, SLC35E2B, SLC36A1, SLC41A3, SMS, SNAPIN, SNIP1, SNRPD2, SNX29, SNX29P2, SQSTM1, SRF, STAT3,
STAT5B, STMN1, STRA6, STX3, SYBU, SYNJ2, TBC1D13, TBC1D4, TBC1D9, TCP11L2, TERF2IP, TGOLN2, THSD7A, THSD7B, TLNRD1, TMC8, TMEM101, TMEM150A, TMEM268, TMEM33, TMEM41A, TOP1MT, TPD52L1, TRPC4AP, TRUB1,
TTLL12, TXLNA, TXNDC15, TYRO3, UBXN1, UPRT, UST, WDR77, XIRP2, YPEL5, ZBTB18, ZCCHC24, ZNF274, ZNF394, ZNF395, ZNF585A, ZNF585B, ZNF618, ZXDA, ZXDB
